# PMC10214295-mmc4.xlsx-A - Human Islets ZBTB16 targets-Gene Name ZBTB16

Organism: Homo sapiens
Source: Enrichr library Rummagene transcription factors
Set type: gene sets mined from supplementary tables of open-access papers
Resource: https://rummagene.com/

Genes (703):
ABHD18, ABHD8, ABI1, ACADSB, ACER1, ACO2, ACOT8, ACP4, ACTL6A, ACVR2A, ADAT1, ADI1, ADNP, AGA, AGBL3, AGL, AHCTF1, AHSA1, AKAP1, AKAP11, AKAP8L, AKT2, ALDH16A1, ALDH1L2, ALDH8A1,
ALKBH6, ALKBH7, ANAPC4, ANKFY1, ANKHD1, ANKHD1-EIF4EBP3, ANKRD13C, ANKRD16, ANKRD17, ANKRD49, ANP32A, ANP32CP, AP2A1, AP3M2, AP4E1, APLP1, ARF3, ARHGAP1, ARHGAP30, ARID4A, ARMH4, ARPC4, ARRDC4, ARVCF, ASH2L,
ASPH, ASXL1, ATAD3A, ATAD3B, ATAD3C, ATF2, ATF4, ATF7, ATG13, ATP5F1B, ATP5F1C, ATP5MC1, ATP5PB, ATPSCKMT, AURKAIP1, B4GALT3, BABAM1, BANF1, BANP, BAZ1B, BCAS3, BCLAF1, BMAL1, BMF, BTBD10,
BUB1B, BZW1, CAB39L, CAMK2D, CAND1, CBX2, CBX4, CBX5, CBX8, CCDC122, CCDC25, CCHCR1, CCNC, CCNJ, CCNT1, CCT5, CCT8, CD2AP, CDC20, CDC25B, CDC26, CDC5L, CDIN1, CDIP1, CDK12,
CDK5R2, CENPB, CEP350, CEP78, CFAP70, CHAF1A, CHCHD6, CHD6, CHIC2, CHMP1A, CHUK, CHURC1, CHURC1-FNTB, CIAPIN1, CIC, CIP2A, CLEC18A, CLEC18B, CLEC18C, CLPP, CLPTM1, CLPX, CNOT1, CNOT3, CNP,
CNPY2, CNR2, COASY, COPB2, COQ9, CORO7, COX11, COX7B, CRYBA2, CSDE1, CTXN2, CUL3, CUL5, CYB561D1, CYB5D1, DARS1, DBNDD1, DBR1, DCAF6, DCHS2, DCTN2, DDA1, DDX19A, DDX20, DEDD,
DENND1C, DENR, DFFA, DGUOK, DHFR, DHFR2, DHX37, DIDO1, DIS3, DNAJA3, DNAJB4, DNAJC27, DNM2, DNTTIP2, DOLPP1, DRC3, DRC4, DRG1, DUS3L, DZIP3, EBPL, ECHS1, EDRF1, EFNB2, EGR1,
EGR3, EGR4, EIF1AD, EIF2AK2, EIF2AK3, EIF4A2, EIF4A3, EIF5, EMD, ENO4, ENPP7, ERCC6L2, ERGIC2, ERH, ERI1, ERICH6, ERLIN2, ESCO2, ETF1, ETFA, ETV5, EVI5L, EXO5, F11R, F2,
FADD, FAM135A, FAM76A, FASTKD2, FBH1, FBLN1, FBN1, FBXL5, FBXO24, FBXW10, FBXW10B, FEV, FGFR1OP2, FHL3, FNTB, FOXO3, FRYL, FSIP1, FUBP1, GGA1, GGA3, GGH, GGNBP2, GID8, GIPC2,
GLCE, GLRX5, GMPPA, GOLM2, GOLPH3L, GORASP2, GPATCH3, GPBP1, GPIHBP1, GPR108, GRB2, GRK4, GRWD1, GSK3B, GTF2F1, H1-0, H2AZ2, HARBI1, HASPIN, HBP1, HCST, HDGFL2, HELQ, HERC1, HERPUD2,
HIGD2A, HIGD2B, HINT1, HINT2, HMBOX1, HMGCS1, HMOX2, HNRNPA1, HNRNPA1L2, HNRNPA1L3, HNRNPC, HNRNPCL1, HNRNPCL2, HNRNPCL4, HNRNPH3, HNRNPK, HNRNPL, HNRNPUL1, HOMER1, HOMER2, HSBP1, HSPA12A, HSPA4, HSPA9, HSPH1,
HUWE1, ICMT, IFT27, IFT80, IGFBP4, IKZF5, INKA2, INPP5B, INTS13, INTS9, IREB2, ISL2, JOSD2, KANSL1, KATNB1, KAZALD1, KBTBD7, KDSR, KHSRP, KIAA0319L, KIAA1191, KIF5A, KIN, KIRREL2, KLHDC9,
KLK1, KPNA2, LACC1, LAMP1, LIN37, LIN7C, LPXN, LRCH4, LRFN3, LRRC28, LRSAM1, LSM3, LSM8, LTV1, LYRM7, MACO1, MAD1L1, MAF1, MAK16, MAML2, MAP10, MAP2K2, MAP3K10, MAP3K14, MAP3K7,
MAPK14, MATR3, MAU2, MBTPS1, MCL1, MDH1B, MDH2, MED1, MED22, METTL16, METTL17, METTL5, MFSD8, MGME1, MICOS10-NBL1, MICU2, MINPP1, MKKS, MKRN1, MKRN4P, MMS22L, MOB1A, MOB1B, MPC2, MPND,
MPV17L2, MRE11, MRPL12, MRPL57, MRPS14, MRPS18C, MRPS7, MRTFB, MTFR1L, MTHFD1, MTMR12, MTRF1L, MXRA7, MYO19, MYSM1, NAA35, NAIF1, NANP, NANS, NBL1, NCAPG, NCAPG2, NCDN, NCOA4, NDUFA11,
NDUFA7, NDUFAF8, NECTIN4, NFATC3, NFYC, NIF3L1, NIT1, NKAP, NKRF, NKTR, NOL11, NOL9, NOP14, NOP16, NPHS1, NPM1, NPTN, NRBF2, NRTN, NSUN3, NUDC, NUDT16L1, NUDT2, NUMB, OFD1,
OSBP, P4HB, PAXBP1, PBLD, PCMTD1, PDPR, PDS5A, PEX14, PFDN2, PGP, PHF12, PHF5A, PIBF1, PIGN, PIGW, PIH1D1, PIN1, PIPOX, PLEKHG2, PLOD2, PMEL, PMF1, PMF1-BGLAP, PNN, PNRC2,
POLDIP3, POLE, POLR2E, POP7, POU3F1, PPCDC, PPIL3, PPM1G, PPOX, PPP1R12A, PPP1R3B, PPP4R3B, PRDX1, PRKACA, PRKAG3, PRPF4, PRR11, PRR14, PRR22, PRTG, PRUNE2, PSENEN, PSMB2, PSMD2, PSMD5,
PSPN, PTPN4, PTRH2, PTTG1, PTTG2, PTTG3P, PUF60, PWWP2A, PXMP2, PXMP4, QRICH1, RAB1B, RAB1C, RAB33B, RAB34, RAB5B, RACK1, RAMAC, RAMACL, RAPGEF6, RBM15, RBM26, RBM27, RBM39, RBM4B,
RC3H2, RCBTB1, RCC1, REEP2, RELCH, REPS1, REV3L, RFC3, RFX1, RHCE, RHD, RHPN1, RIBC1, RICTOR, RMI1, RNASEH1, RNF151, RNF167, RNPC3, RPL10A, RPL12, RPL17, RPL23A, RPL24, RPL26,
RPL26L1, RPL27A, RPL7A, RPP38, RPS11, RPS15, RPS15A, RPS19, RPS2, RPS28, RPS3A, RPS6, RPS7, RPS9, RRAGA, RRBP1, RXRB, SAP18, SAXO1, SBNO1, SDF2L1, SDHAF1, SEC22C, SEC62, SEC63,
SETDB2, SF1, SF3A3, SH3GL1, SHANK1, SHPRH, SIL1, SIPA1L1, SIPA1L2, SKA2, SKA3, SLC12A1, SLC12A2, SLC15A4, SLC25A11, SLC25A21, SLC25A23, SLC25A25, SLC25A4, SLC25A41, SLC25A42, SLC26A8, SLC35B4, SLC39A7, SLC39A9,
SLU7, SLX4IP, SMARCA5, SMARCAL1, SMC1A, SMC4, SMDT1, SMG5, SMG7, SMIM10L1, SMNDC1, SNRPC, SNRPG, SNRPGP15, SNX5, SOWAHC, SP1, SP2, SPAG16, SPAG7, SPAG8, SPATA33, SPDL1, SPESP1, SPTLC2,
SRCAP, SRP19, SRSF10, SSMEM1, STAP2, STIP1, STK38L, STRIP1, STXBP4, STYXL1, SUGT1, SUV39H1, SVIP, SYNE4, SYT3, TADA3, TANGO2, TAOK1, TARDBP, TAS1R1, TAS2R14, TCERG1, TCF19, TDRKH, TEPSIN,
TFRC, TGOLN2, THADA, THAP1, THAP2, TIMM17A, TMEM11, TMEM160, TMEM18, TMEM183A, TMEM183BP, TMEM209, TMEM245, TMEM79, TMEM88, TMEM8B, TMPO, TNRC6A, TOM1L2, TOP1MT, TOPORS, TP53, TRAPPC2, TRIM66, TRIP10,
TROAP, TSPYL1, TSPYL6, TSTD1, TTC14, TTC23, TTC32, TTC9B, TUBB4A, TUBGCP5, TVP23B, TVP23C, TVP23C-CDRT4, TYROBP, TZMP1, U2AF1L4, UBALD2, UBE2C, UBR3, UFC1, UHRF2, UIMC1, UNG, UPF3A, UPF3B,
USF1, USP21, USP47, USP53, USP54, UTP11, VDAC3, VIPAS39, VMAC, VMP1, VRTN, WASHC4, WDR27, WDR44, WDR6, WDR73, WDR77, WNT10A, WNT6, WRAP53, WWOX, XPC, YIPF3, YOD1, YY1,
ZBTB2, ZCCHC14, ZDHHC5, ZFP41, ZFP91, ZKSCAN2, ZMYM3, ZMYM5, ZNF124, ZNF136, ZNF219, ZNF317, ZNF346, ZNF408, ZNF414, ZNF512B, ZNF566, ZNF582, ZNF670, ZNF691, ZNF696, ZNF790, ZSWIM3, ZSWIM4, ZSWIM6,
ZW10, ZWILCH, ZYG11A

Study: PMC10214295
